Organism: Homo sapiens
Source: miEAA, miRTarBase mature

microRNAs (15):
- hsa-miR-5010-3p
- hsa-miR-6818-5p
- hsa-miR-147a
- hsa-miR-3651
- hsa-miR-330-3p
- hsa-miR-4670-3p
- hsa-miR-6767-3p
- hsa-miR-574-5p
- hsa-miR-7705
- hsa-miR-223-5p
- hsa-miR-3616-5p
- hsa-miR-6867-5p
- hsa-miR-4662a-5p
- hsa-miR-573
- hsa-miR-335-5p

microRNA set: GLRA2
